rno-miR-16-3p
Rattus norvegicus, miRDB v6.0

Method: targets predicted by MirTarget, scored from 50 to 100; a score above 80 is most likely real

Predicted targets, score 80 to 90 (23):
Sbno1 Rap1a Hook3 Gulp1 Ptx3 Hes1 Pitpnb Socs5 Procr Btg3 Mpzl2 Tmem184b Ccn1 Bdnf Mybl1 Jag1 Sfrp4 Ulk2 Ptrhd1 Ankrd17 Lpar1 Fundc1 Ndufaf4

Predicted targets, score 90 to 100 (7):
- Rad1 (RAD1 checkpoint DNA exonuclease)
- Zc3h13 (zinc finger CCCH type containing 13)
- Fstl5 (follistatin-like 5)
- Gabarapl2 (GABA type A receptor associated protein like 2)
- Kctd6 (potassium channel tetramerization domain containing 6)
- Grsf1 (G-rich RNA sequence binding factor 1)
- Naa30 (N(alpha)-acetyltransferase 30, NatC catalytic subunit)

Transcript models since retired from RefSeq, score 80 or more (1):
- NM_001107027
